Organism: Homo sapiens
Source: Enrichr library BioPlex 2017
Set type: proteins that physically interact with the named protein or belong to its complex
Resource: http://bioplex.hms.harvard.edu/

Genes (26):
- LNPK (lunapark, ER junction formation factor)
- TMX4 (thioredoxin related transmembrane protein 4)
- ITGB5 (integrin subunit beta 5)
- CGRRF1 (cell growth regulator with ring finger domain 1)
- ARL6IP5 (ARF like GTPase 6 interacting protein 5)
- TUBB8 (tubulin beta 8 class VIII)
- MANEAL (mannosidase endo-alpha like)
- HLA-C (major histocompatibility complex, class I, C)
- PIGO (phosphatidylinositol glycan anchor biosynthesis class O)
- GRN (granulin precursor)
- RTN4 (reticulon 4)
- TMPPE (transmembrane protein with metallophosphoesterase domain)
- BPNT2 (3'(2'), 5'-bisphosphate nucleotidase 2)
- EFNB1 (ephrin B1)
- EMC1 (ER membrane protein complex subunit 1)
- ALG9 (ALG9 alpha-1,2-mannosyltransferase)
- ATP12A (ATPase H+/K+ transporting non-gastric alpha2 subunit)
- NRP2 (neuropilin 2)
- FAM241A (family with sequence similarity 241 member A)
- FAM241B (family with sequence similarity 241 member B)
- TGFBR3 (transforming growth factor beta receptor 3)
- BACE2 (beta-secretase 2)
- ITGA7 (integrin subunit alpha 7)
- REEP5 (receptor accessory protein 5)
- BTN2A2 (butyrophilin subfamily 2 member A2)
- RTN2 (reticulon 2)

Gene list: ATP1B3
